Organism: Mus musculus
Source: miEAA, miRBase Seed family mature

microRNAs (1):
- mmu-miR-300-5p

microRNA set: UGAAGAG
